Pathway: Intracellular Signalling Through PGD2 receptor and Prostaglandin D2
Species: Rattus norvegicus
Database: SMPDB, Enrichment Map gene sets
Identifier: SMP0000343
Note: members projected from human orthologs

Genes (5):
Adcy2, Gnb1, Gngt1, Prkacb, Ptgdr
